# protein transport

Organism: Macaca mulatta
Source: Gene Ontology annotations
Aspect: biological process
Further genes annotated only to more specific terms: 490
Evidence codes: IBA biological aspect of ancestor; IEA electronic annotation; ISS sequence or structural similarity

The directed movement of proteins into, out of or within a cell, or between cells, by means of some agent such as a transporter or pore.

Genes annotated directly (6):
- CHMP2A (charged multivesicular body protein 2A): involved in, IBA
- CHMP2B (charged multivesicular body protein 2B): involved in, IBA
- RAMP1 (receptor activity modifying protein 1): involved in, IEA; IBA
- RAMP2 (receptor activity modifying protein 2): involved in, IBA; IEA; ISS
- RAMP3 (receptor activity modifying protein 3): involved in, IEA; IBA
- RUFY1 (RUN and FYVE domain containing 1): involved in, IBA

Genes annotated directly: involved in, IEA (76):
- AP1B1 (adaptor related protein complex 1 subunit beta 1)
- AP1S1 (adaptor related protein complex 1 subunit sigma 1)
- AP1S2 (adaptor related protein complex 1 subunit sigma 2)
- AP1S3 (adaptor related protein complex 1 subunit sigma 3)
- AP2A1 (adaptor related protein complex 2 subunit alpha 1)
- AP2A2 (adaptor related protein complex 2 subunit alpha 2)
- AP2B1 (adaptor related protein complex 2 subunit beta 1)
- AP2S1 (adaptor related protein complex 2 subunit sigma 1)
- AP3D1 (adaptor related protein complex 3 subunit delta 1)
- AP3S1 (adaptor related protein complex 3 subunit sigma 1)
- AP3S2 (adaptor related protein complex 3 subunit sigma 2)
- AP4B1 (adaptor related protein complex 4 subunit beta 1)
- AP4E1 (adaptor related protein complex 4 subunit epsilon 1)
- AP4S1 (adaptor related protein complex 4 subunit sigma 1)
- ARL8A (ADP ribosylation factor like GTPase 8A)
- ARL8B (ADP ribosylation factor like GTPase 8B)
- ARRDC1 (arrestin domain containing 1)
- ARRDC4 (arrestin domain containing 4)
- CALCRL (calcitonin receptor like receptor)
- CD3G (CD3 gamma subunit of T-cell receptor complex)
- CENPF (centromere protein F)
- CMTM6 (CKLF like MARVEL transmembrane domain containing 6)
- COG2 (component of oligomeric golgi complex 2)
- DUOXA1 (dual oxidase maturation factor 1)
- DUOXA2 (dual oxidase maturation factor 2)
- ERC1 (ELKS/RAB6-interacting/CAST family member 1)
- GDI1 (GDP dissociation inhibitor 1)
- GDI2 (GDP dissociation inhibitor 2)
- GGA1 (golgi associated, gamma adaptin ear containing, ARF binding protein 1)
- GGA2 (golgi associated, gamma adaptin ear containing, ARF binding protein 2)
- GGA3 (golgi associated, gamma adaptin ear containing, ARF binding protein 3)
- GNPTAB (N-acetylglucosamine-1-phosphate transferase subunits alpha and beta)
- HIKESHI (heat shock protein nuclear import factor hikeshi)
- IST1 (IST1 factor associated with ESCRT-III)
- KTN1 (kinectin 1)
- LMAN2L (lectin, mannose binding 2 like)
- LOC114669852
- LRP2 (LDL receptor related protein 2)
- MIA3 (MIA SH3 domain ER export factor 3)
- MYH9 (myosin heavy chain 9)
- PPT1 (palmitoyl-protein thioesterase 1)
- RAB11FIP1 (RAB11 family interacting protein 1)
- RAB11FIP2 (RAB11 family interacting protein 2)
- RAB11FIP3 (RAB11 family interacting protein 3)
- RAB11FIP4 (RAB11 family interacting protein 4)
- RAB11FIP5 (RAB11 family interacting protein 5)
- RCN2 (reticulocalbin 2)
- RCN3 (reticulocalbin 3)
- RD3 (RD3 regulator of GUCY2D)
- RRBP1 (ribosome binding protein 1)
- SCAMP1 (secretory carrier membrane protein 1)
- SCAMP2 (secretory carrier membrane protein 2)
- SCAMP3 (secretory carrier membrane protein 3)
- SCAMP4 (secretory carrier membrane protein 4)
- SCAMP5 (secretory carrier membrane protein 5)
- SEC61A1 (SEC61 translocon subunit alpha 1)
- SEC61A2 (SEC61 translocon subunit alpha 2)
- SEC61G (SEC61 translocon subunit gamma)
- SEC62 (SEC62 homolog, preprotein translocation factor)
- SEL1L (SEL1L adaptor subunit of ERAD E3 ubiquitin ligase)
- SNX18 (sorting nexin 18)
- SNX20 (sorting nexin 20)
- SNX21 (sorting nexin family member 21)
- SNX33 (sorting nexin 33)
- SNX9 (sorting nexin 9)
- TOM1 (target of myb1 membrane trafficking protein)
- TOM1L1 (target of myb1 like 1 membrane trafficking protein)
- TOM1L2 (target of myb1 like 2 membrane trafficking protein)
- TSG101 (tumor susceptibility 101)
- UEVLD (UEV and lactate/malate dehyrogenase domains)
- VPS28 (VPS28 subunit of ESCRT-I)
- VPS35 (VPS35 retromer complex component)
- VPS37A (VPS37A subunit of ESCRT-I)
- VPS37B (VPS37B subunit of ESCRT-I)
- VPS37C (VPS37C subunit of ESCRT-I)
- VPS37D (VPS37D subunit of ESCRT-I)

Genes annotated directly: involved in, IBA; IEA (4):
- SNX7 (sorting nexin 7)
- SNX30 (sorting nexin family member 30)
- DENND10 (DENN domain containing 10)
- SNX4 (sorting nexin 4)

Identifier: GO:0015031
Parent terms: is a transport; is a intracellular protein localization; is a establishment of protein localization
Child terms with annotated genes: intracellular protein transport (412); protein secretion (55); protein import (5); symbiont intracellular protein transport in host (2); retrograde protein transport, ER to cytosol (18); transferrin transport (10); glycoprotein transport (2); opsin transport (1); lipoprotein transport (9); Golgi to plasma membrane protein transport (22); ubiquitin-dependent endocytosis (6); protein transport within extracellular region (1); protein transmembrane transport (55); microtubule-based protein transport (9); neurotransmitter receptor transport (17); cytosol to ERGIC protein transport (1)
